TUBGCP5
Homo sapiens, Harmonizome dataset Pathway Commons Protein-Protein Interactions

tubulin, gamma complex associated protein 5.  (NCBI Entrez Gene Database, 114791)

Link: http://www.ncbi.nlm.nih.gov/gene/114791
Set type: interacting protein
Association: protein-protein associations from low-throughput or high-throughput protein-protein interaction data
Measurement: association by data aggregation

Genes (22):
- UBC (ubiquitin C)
- CDK5RAP2 (CDK5 regulatory subunit associated protein 2)
- AIFM1 (apoptosis inducing factor mitochondria associated 1)
- TMOD3 (tropomodulin 3)
- LGALS3BP (galectin 3 binding protein)
- NEDD1 (NEDD1 gamma-tubulin ring complex targeting factor)
- TUBGCP4 (tubulin gamma complex component 4)
- PRICKLE3 (prickle planar cell polarity protein 3)
- MZT2B (mitotic spindle organizing protein 2B)
- TUBGCP6 (tubulin gamma complex component 6)
- DYNC1H1 (dynein cytoplasmic 1 heavy chain 1)
- TUBG1 (tubulin gamma 1)
- NSUN2 (NOP2/Sun RNA methyltransferase 2)
- NEXN (nexilin F-actin binding protein)
- CDKN2A (cyclin dependent kinase inhibitor 2A)
- MZT1 (mitotic spindle organizing protein 1)
- DNAJA1 (DnaJ heat shock protein family (Hsp40) member A1)
- TUBGCP2 (tubulin gamma complex component 2)
- TUBGCP3 (tubulin gamma complex component 3)
- MISP (mitotic spindle positioning)
- TUBG2 (tubulin gamma 2)
- MZT2A (mitotic spindle organizing protein 2A)
